Organism: Homo sapiens
Source: Harmonizome dataset GWASdb SNP-Disease Associations (part 2 of 2)
Set type: disease
Association: gene-disease associations by manual GWAS curation
Measurement: genetic association by data aggregation from genome-wide association and other genetic association studies

Genes, continued:
ZCCHC24, GTF2E2, JCAD, MPP1, WHR1, GABRB3, RIN2, ETV3L, DENND1B, ABTB3, PDGFB, PPP2R2B, WARS2, NUGGC, PRTFDC1, ANK1, DCDC2, MRPL38, SYTL3, SLC66A2, ANKMY1, PMS1, TNS1, YWHAQ, KCNMB2,
CAMK4, ALX4, OSBP2, MOG, PPT2, GPATCH2L, NUCKS1, PMF1, DAP, SURF2, UNC13D, KCNH8, ADORA3, SERPINI1, SUSD6, KLHL29, TMPRSS4, LSP1, CD226, BRF1, ATG4C, TMEM233, ALOX5, PCGF3, AAK1,
KIF13B, FAM162A, MUSK, UMOD, PRIM2, SH3RF1, LOC339529, DTWD2, NUP98, CD82, KCNH2, DAP3, PTCD1, CACNA2D4, RNF175, ANOS1, EML5, MEF2D, PPP1R10, ARRB1, EPC1, PAIP2B, SLC4A1AP, IAH1, NTMT2,
OLFML2B, CBL, PKD1L1, GALNT17, DDX39B, ZNF213, PKD1L2, CAMK2B, USP47, SEC31B, LOC338667, HLA-DOA, CARS1, NPR1, CCDC180, RGS17, FCER1A, PRKCQ, GALNT13, GTF2F2, GPR137C, DHX16, EPHA6, NMNAT2, TSPAN13,
NOD1, ACOX1, IQCK, SVIL, UTP20, TGIF1, EXOG, VEPH1, MINDY4, MSTO2P, TMEM163, LY6G6F, EIF2B4, PPM1G, CD109, CYP2U1, ZNF513, CALHM1, NRBP1, AMZ2P1, ORM1, BRD3, BAZ2A, GUCY1A1, KCNK13,
TNIK, BET1L, LRP4, CCND2, EMID1, GPRC5B, LNX1, MGAT4C, RASGRF2, CALHM2, CLCN3, TSPAN15, FGFR4, MAPKAP1, SRRM4, IGF1, KCNB1, CHRDL1, SHC1, ZFP64, HCP5, PARVA, PCSK7, NFKBIL1, GPAT4,
CPM, BBX, ANO2, SLC4A4, CPO, BTN3A3, C4BPB, ZBBX, CCP110, NTRK2, UBASH3B, STKLD1, PLXND1, MAGI3, CHSY3, HS3ST2, MYRIP, C2, BMPR1B, KAT2B, LAMP3, LRP1, DARS1, ACTN1, SKIC2,
ADAM12, PTGER3, NUMB, CENPC, GAD2, PPP1R36, RNF144B, SVEP1, TIMM23, FKBP7, TPCN2, LRP5, RASGRP4, KIF12, DTNBP1, SETD5, CDK6, CYLD, LRRC49, SHISA9, COL28A1, LEPROTL1, KCTD1, MARCO, AIRE,
C1orf167, PNPLA1, IL5RA, IRF6, PARP9, NXPH1, PICALM, TM4SF5, KLRC4, ZBTB17, MIR99AHG, UNC5A, CREB3L2, ABL2, LINC00320, DUOX1, ST3GAL3, OR51E1, TFPT, OPN5, FEM1C, PHGDH, ACVRL1, AUNIP, NRDE2,
NTN1, SCAND3, ANO7, SPSB1, DTNB, LOC284395, SLC38A4, NYAP2, ING3, KHDC1L, KDM4B, NETO1, CHST8, CDIN1, KPNA1, TSC22D1, SEPTIN11, GRK3, IQCN, PAPSS1, SMAD9, PROC, POMC, APLNR, RNF152,
ZNF415, LMBR1, GPANK1, FAM187B, MYO5B, MAPK1, LRFN5, BIN1, TMEM14A, DAXX, FAM194C, PDE6C, TMX4, USP15, TYK2, LSAMP, LOC285692, TAPBP, TRAPPC11, CCDC190, SV2C, SEMA7A, AMPD3, MCPH1, BRSK2,
RFX4, LINC02145, NFE2, NAALAD2, PIBF1, MTFR1L, RPS18, DHX57, ID4, TEX10, RNF157, AFG2A, DDX6, APOLTP, STOX2, SMR3A, PACSIN1, SOSTDC1, GEMIN6, PBX3, IDE, IGFBP4, HS2ST1, RTN4, HS6ST3,
TPTE2P6, UTP25, ACR, THBS4, RMDN2, DCLK1, FOXK1, DNAH2, TTC28, MEOX2, DGKH, LOC100506272, LOC554223, KPNA5, ADGRG5, RBPMS, ECT2L, CLDN16, TBC1D4, HIP1, NUAK1, TSPYL6, C19orf38, TRIP6, GNG12,
SLC25A44, THAP10, SAV1, OAS2, PLA2G4E, HBA1, ALG9, GREB1, TF, PMVK, HMGXB4, TRIM61, CCDC47, VMP1, DAGLA, TMEM79, USP6NL, POLR2A, MSH5, FIP1L1, POLR3B, MPPED1, CLIP4, EXOC4, ZMIZ1,
GABRP, OXTR, PDZRN3, CD1E, ICA1L, MYO3A, DOT1L, BCAN, GNA13, TULP1, ODAD2, LOC100129620, RNLS, STAU2, IL20RA, BHMT, CEP164, PSORS1C2, HPGDS, LMNTD1, VGLL4, TAP1, CA12, COL5A3, RBM47,
EXOC6, CDSN, ZNF217, CCN3, FBXL13, CPNE8, PDIA5, LDAF1, FMN1, CPQ, EI24, PRR5L, SGMS2, MIDEAS, SLC24A5, DYNC1I1, ITPRID1, ACAN, CALCRL, GLDC, SNTB1, SORL1, GRAP2, HUNK, SPACA3,
SLIT1, PCCA, DDX55, C3, SLC31A1, TFCP2L1, BEST1, DNAH9, SERPINC1, ANKRD11, CD276, ALB, SMARCAD1, KCNT2, NNT, CARMN, PRKG2, KLHDC4, BORCS8-MEF2B, OR6N1, SCG5, CHKA, IQSEC3, ETFA, ZRANB3,
HIF1A, GINS1, SLC16A10, CCDC59, ALDH1B1, PCGF6, TGFA, TKT, FRMD4B, MCC, SEC24D, ST8SIA4, CARM1, MON2, WDR86, CDS1, RGS5, WNT7A, ADAM29, NPR3, MAN1A1, TMC1, GAPVD1, DCUN1D2, GBP2,
NFASC, DYNLT5, GADL1, KLHDC7A, TMC5, KCNG3, COL1A2, HTT, AFAP1L1, PLXNC1, LARP6, SRSF7, CARF, FAM3B, LGR5, RAB40C, HSDL2, TRMT9B, UBTD2, KCND3, PNLIPRP2, TRIB1, GPR160, GATA2, ATP10A,
ZBTB37, SERGEF, KDM1B, AK9, MIOS, METTL25, SLC38A3, MME, PTPN9, ZNF600, HIVEP1, CYP4V2, ESR2, GGA3, WASF3, IFITM10, HDGFL3, CPA6, EPHA3, RHBDD1, TTC6, ENG, FGFR2, SLC13A1, LINC00347,
ABHD3, WFS1, RYR1, SLC6A5, MAPKAPK3, NLRP9, CYRIB, IL1RAPL2, MBD5, METTL15, LY86, PDE8B, EED, CLIP1, SUSD5, CNPY3, NTRK1, IP6K3, DOCK5, KIAA1549, LOC100507462, FAXC, RPS6KA2, SPEG, ELANE,
ACOT11, FDFT1, CNNM1, C1orf21, CXCL2, ZMAT4, YWHAZ, CYP4F12, AQP10, AJAP1, XRCC1, NLRP4, DNMT3B, DAPK1, CRACD, TBC1D16, TPM1, ERCC6L2, RORC, ARHGAP15, TRIM27, TADA2A, STPG2, SHPK, UFSP1,
COL17A1, ILKAP, CACNA1E, CACNB4, ASS1, ARHGAP44, HLCS, IQCJ, EMSY, TRIM9, GPATCH2, LCP1, AUTS2, CARD10, SEMA3D, SCIN, GARNL3, SCHIP1, EHMT1, SCARA3, ATE1, WDR5B, NDST1, WDR49, BCAS1,
TRAF1, CBLC, CELF4, NAV3, NCR3LG1, PLEKHA2, RASGEF1A, PRR7, ADGRL3, PCYT1A, ANXA5, TTC24, LRRC7, MAP4, TERT, WNT11, RRM2, PCAT4, TOR1B, PITPNC1, TASP1, NUP35, TSPAN18, VWA3B, RPA1,
DOK6, ASPH, NOTCH2, TYMP, BOLL, RNF145, PPP4R3B, SIRPB2, OCA2, LIN7A, TAFA5, LOC100505938, SNX10, RHBDD2, P3H2, FBXO40, SRI, HCG22, RGS12, PLEKHD1, ILDR1, KLHL1, GATC, PLIN3, SPHKAP,
DFFB, IPO7, CCDC162P, RELCH, CYFIP2, PKNOX2, TNS3, COPZ1, BAD, KLHL22, CD86, LGR6, IL33, CCDC60, PLCB1, PCSK6, NHERF2, TACC2, BACE2, ZSWIM6, TMEM132C, IPCEF1, EML6, NELFCD, AP1G2,
IRF2, KCNIP1, SRRT, LOC100288974, DLG1, SNRPN, RBMS1, GLI3, FSD1L, TAFA2, QTGAL, TRIM55, CACNA1H, PRDM15, CXADR, MLLT3, TMEM245, CDH18, DAAM1, FBXO32, LYST, ARHGAP28, AIM2, BTN2A2, SHC4,
IL17RB, SLC35F5, LDHAL6A, LARS2, NRSN1, PHEX, OTUB1, APCDD1, GABRB2, PCGF5, ZBTB7B, ERN1, TFAP2B, MINDY2, NXPE4, LAMA2, STARD9, CADM3, CHST11, UPB1, SCN2A, AKR1C3, PSMF1, METTL21C, LAMC3,
DDR2, ZNF583, HTRA1, VPS13B, PHACTR3, ARSG, ADAMTSL3, QRICH2, NOX3, PTGFR, STEAP1B, MAP3K20, DDR1, STIM1, HLF, ANO4, FCRL3, COL9A1, PDK1, SIRPA, AGPAT3, HJV, TGFBR2, NEURL1, STK39,
EVC2, FAM149B1, RCSD1, TEX101, MYO9B, NDUFA10, RIT1, NINJ2, EZR, PTH2R, LMNTD2, NR5A2, CD84, PATJ, RBM7, COL14A1, APBB1IP, WNT8A, ATF1, MAD1L1, ROR1, TULP4, SNTG1, ATP5MF, ZSCAN25,
BUD31, ABI2, FCRL4, SLC5A4, CD300E, DLG5, CHRNB4, C18ORF21, F8, CEP162, CST7, KIF6, OR4C15, UBAC2, NFIC, BIVM, CIBAR1-DT, MMP26, GSTCD, RNF182, TCL6, MIAT, CES1, DPT, ADAR,
PLCL2, FILIP1L, COL21A1, DOP1B, EFR3A, PKD1L3, PRC1, STIM2, LOC650157, SPSB4, ITIH3, OLAH, ZNF451, FCRLA, HPS4, NUF2, ABHD2, PARP4, LOC100505902, TMEM44, OR5W2, GLP2R, DCLK2, KLF13, ASPG,
GALNT10, CDH15, TMEM86B, FNDC1, GALP, GDF3, ABCB1, KCNJ10, SSU72, GALNT7, MRAP2, LOC100131289, RPRD1A, TBC1D5, NCAPH2, ARHGAP29, PRRX1, PECAM1, WDR36, ZNF295-AS1, IRAG1, CCDC81, TRIM31, TMEM135, KRTCAP2,
PADI3, VANGL2, EPO, RRP1B, MMP25, NUDT14, CCAR1, SV2A, RAB38, GFI1B, NAA40, S100A1, S100A2, RPS6KA1, DDX50, EEF1DP3, OR5I1, SLC1A2, RARRES1, UBR2, ADAMTS14, CIMAP2, CCT7, ILF2, NBEAL1,
QKI, CKS1B, PIK3C2G, ABCB9, TRPM7, SYNRG, VPS37A, BTD, GPR83, CLDN15, PTGS1, FRRS1L, COL4A3, PCDHA9, ZNF655, GXYLT2, ATP9A, ST8SIA3, TRIM26, TTC12, GRXCR1, URB1, ZNF717, FAM222B, COQ6,
ARL3, DPY19L1P1, PARS2, OR6K3, SELENON, PTCD3, SFR1, TMC6, LITAF, BLOC1S5-TXNDC5, PITPNM2, SIN3A, CELA2A, OLFM4, VPS41, MARK1, GIGYF1, FAM161B, SLC36A1, H2BC5, TYR, SOCS6, SDK2, DDX10, GCH1,
SLAMF9, ARHGEF38, ZNF264, CASK, RNF5, HTR7, EYA2, TMBIM6, LNPK, FBXL18, RNF24, MIPEPP3, ARMH3, MPZL3, XYLB, TJP2, LAMC2, RSPH6A, KDM4A, TAS1R1, ARMC9, HAL, SERPINF2, CUEDC1, TNRC6B,
RPL6, CYP1B1-AS1, DYSF, BCL11A, OPTC, ITGB3, ZNF639, LEF1, CASD1, TFIP11, SLC2A12, PTPN14, SYT11, AHCTF1, ACVR2B, CLASP2, CHD2, DDX4, CREG2, SH3TC2, TXN, SFRP2, C10orf90, SLC30A4, CLEC12B,
ENPP3, C6, PHF11, CLDN14, OPRM1, SPATA7, DAO, SMYD5, ALDH5A1, MARK2, CWC15, SLC6A3, ETV3, DNMT1, MTCL1, HGF, CCN4, MSANTD2, ATP6V1G2, POTEA, GLCCI1, PTGS2, ATP6V1G2-DDX39B, RAC2, BCL6,
LRP6, GNA15, TMC7, ADH6, PKMYT1, WDR33, S100Z, SCN11A, LPAR3, TUBA3C, IGSF9, MORC1, OGDH, HLA-DQB2, SPTLC1, SLC4A10, SF3B4, MTDH, SMCP, PGLYRP3, LRRC55, BEND3, MEST, CD200R1, GIT2,
FN1, DCP1A, PLD5, SEMA6D, LOC285627, GLIPR2, TSPO2, RANBP17, LACC1, AQP4-AS1, FUT9, ZFP14, UBQLN1, ARFGEF3, HLA-F, SUCLG1, CLVS1, CCDC181, LOC100130301, SNTG2, OSBPL7, SNHG29, ROS1, CAPS2, ODR4,
IDI2-AS1, PHB1, SLC1A1, PHF10, SAXO1, KCNH3, BLTP2, MPV17, SLC18A1, FMNL3, RASGRP3, TPTE2P1, PROCA1, SLC16A9, ZNF366, USP2, DST, RAB7A, TMCO1, SLC4A1, CCDC38, TDP2, IFRD1, CRTAC1, ADRA1D,
ATXN3, PLEKHO2, MFSD2A, SF3A1, WNT9B, CREBBP, MYO1E, SLC5A9, SPRR2B, FAM234A, KLHL3, BARX2, CLINT1, GLYR1, SLCO2B1, PIGM, SLC26A6, BTLA, FABP7, PRLR, ANO5, STYK1, EPB41L4B, DHODH, OR51E2,
GALNT16, WDR4, SYT6, LINC00474, DNAJC7, CLTB, RHBG, EFNA5, EDAR, PPP6C, TEKTL1, ARPP19, ZNF783, RNF125, TMEM164, FERMT2, ZNF534, ADPGK, EIF3L, TMEM235, POU5F1, TDRD10, TSG1, GABRA1, NAB1,
UBE4B, CEACAM20, ARMC2, DNAJC10, RGS13, DDX56, PITX2, KLRK1, PSMD14, WWC2, DUSP14, PRR16, CTLA4, TRIM33, HAUS8, TLR2, CEBPE, ANO10, SNX18, MAEL, CSGALNACT2, PREP, SORBS3, IDNK, TRIM6,
MC1R, HPX, KCNJ1, NECAB1, PRR27, FBXL2, KLHL5, PRORP, CXCL9, LINC00305, PARVG, IBTK, ST3GAL5, OR5V1, NAA60, PPP2R5E, TSPAN2, FCHO1, RAP1A, PLA2G2C, ATG5, RHOBTB2, APCDD1L, REST, ACTR1A,
PPL, REXO4, MYOF, PLPP4, INTS12, CDC20, MPL, SATB2, CR1, ENOX1, CDKN3, UNQ6494, CHD6, YAE1, CD6, CDK17, MEF2A, DGCR2, KIAA1549L, RASSF3, HADHA, DNAJC11, APOL4, CFAP221, RALA,
SNHG11, MIR1-1HG, GLRX, SDHAP3, CHDH, MAPK6, LRRIQ3, STYXL2, FAM114A1, PZP, COQ7, KATNB1, CCDC175, FANK1, FTCD, IL12B, SEC61B, ATRNL1, RAB6B, SLC6A6, ELAVL2, ATRN, CAP2, PTP4A2, MAPK10,
PGPEP1L, RASSF6, CX3CR1, LGALS4, UBP1, GPR158, STAC, SLC25A24, FARSB, CAMK1G, SEMA3C, UBN1, PRP4K, HOMEZ, LOC100287651, LINC01600, DRC8, NWD1, DDX20, ANO6, CHRNB3, PCM1, CLDN10, GNRHR, ELK3,
SELENOI, RBBP4, TRIB2, EEF1A1, GDF2, UQCC2, TTC39C, H1-8, SLC68A1, RPH3AL, IDI1, DCHS1, CCDC33, ZC3H11D, MTBP, PANX1, NAV1, PON3, SACK1B, OTOG, ADAM9, IL21R, LPAR6, INTS3, ZSCAN32,
RARB, ASB2, ZC3H13, LOC100132891, MAST3, NCEH1, SLC5A6, NOL9, VAMP3, CD163L1, USP45, TK1, IL4I1, PRDM10, PTK2, INPP5F, STOML3, BANF2, VPS53, PPP2R1B, TANC2, SLFN13, SIK2, MAP2, ARID3A,
HOMER1, ANKRD33B, CAPN13, GBGT1, UNC5B, C6orf47, ZBTB42, MYEF2, EFEMP2, TIPRL, PLSCR4, GNAT3, SPATS1, PRDM1, CTR9, ANKRD36B, BCL2L2, ROCK2, CNOT2, ZNF334, BASP1, CCDC149, RAX, CXCR2, DTNA,
IL4R, PHTF2, LOC100506127, NLGN4X, TTC23, GDNF, MMS22L, HNF4G, AP3S2, CALM1, LOC339666, ALAD, NEK8, PCBP3, DELEC1, PTCHD4, UBA2, ZNF804B, LOC100507424, PNMA2, LEKR1, BMP1, MESD, PARP12, PART1,
SP140L, BPIFB2, JPH2, KCNJ15, MATCAP2, DEFB110, LINC02906, IARS1, EEF1E1, UGT1A6, EPAS1, PPM1K, LOC100506354, TTK, SHROOM3, ZNF829, PDK4, LOC100506289, PYCR2, MDC1, KLK2, C1S, TNS4, BARD1, SPMAP2L,
MICU3, CROT, ATRAID, GCDH, LRRC4B, CRMP1, PRPF40B, PIKFYVE, DEF6, FLJ16171, CELF5, CDK8, FAM169A, LOC285000, XPNPEP3, MMP16, NUP62, ODAM, AURKC, FER1L6, CNGB1, CEMIP, FGD3, CENPP, ILDR2,
CBFA2T3, CASP3, ARHGEF4, HPD, SLC13A5, EBF2, KRT76, CYYR1, MAP4K3, ACER2, TAFA4, TRIM17, C9orf72, DMGDH, VDR, EMILIN2, BCKDHB, SLC38A8, STRBP, PNOC, CPNE7, ECM2, DACT3, FSCN1, ZNF518A,
SDCCAG8, PLXDC1, YIPF1, NAA50, ARHGAP20, EXOC6B, CLASP1, MYO18A, CWC22, PSD4, CASP6, MRGPRE, STRN4, XPO4, KRTAP17-1, ST8SIA5, IL1R2, CPEB3, SLC2A14, ANKRD44, CLVS2, APOA2, SEMA6A, LIPI, ALPK2,
KIZ, DICER1-AS1, NSUN2, TRPC7, LOC145845, ZNF702P, KLHL21, MTPN, TRAPPC12, LRRC74A, SEC23IP, BEAN1, FOXJ3, MITF, GABRR1, TNFRSF21, SPRR2D, HEPACAM2, TXNRD1, EXT2, MIDN, PSMG4, CATSPERE, KCNK10, MAP9,
MAMLD1, TLX1, ZNF555, BMERB1, GPR148, FAT1, LRRC20, ANKRD53, LOC100507501, GTPBP4, ASPDH, CAST, APOLD1, RFLNA, RGS7BP, PDGFRA, TGFB2, ZBTB7C, HACD3, USF3, SLC25A32, HAPSTR1, EMX2OS, TOR1A, SKIC8,
ZNF676, ZMYND8, PPP6R1, BMP3, SPRR1B, SIGLEC10, TSNARE1, NF2, LOC644662, BLNK, XDH, SMYD4, RNF149, RET, PNKD, CAPN9, LMTK2, TRPV4, HGSNAT, TP53, DSTYK, CGREF1, SMARCD2, DCAF13, SLAMF6,
TMEM87B, CHCHD6, CAMKMT, CARD11, CDH6, PPP1R18, TBC1D8, CCDC42, TUBGCP6, ZNF365, DDX52, KCNIP3, RPP30, EGLN3, SLCO4A1, ACACB, B4GALT1, GYPC, OTOA, IDI2, PTPRE, SAFB, TMEM121B, FAF2, UBE2K,
GPR137B, STAT1, COP1, LENG8, BEST3, CNRIP1, KCNK1, SCML4, UOX, MAPK9, ORC4, MTO1, MRPL35, MREG, ITGB1, ZMIZ2, LMO1, RALGPS1, P2RY12, TMEM169, ZNF26, IGFBP7, BCL2L11, TTC1, STK35,
SRPRB, PSMD11, SEMA6B, SERPINB11, IFTAP, ANKRD55, GAD1, PTBP2, SENP3, BEND7, SUCLG2, IFNAR1, TRAPPC6B, GSAP, XYLT2, XRCC5, ADAM28, ACTA2, DIRAS2, BSPRY, NMUR2, MED12L, SLC22A24, ATAD2, PLEKHA5,
MED11, MPRIP, SAMD5, ZFHX2, TYRO3, GRAMD1C, EVL, CCNJL, TMEM165, RNF216, PRCD, NXN, MELTF, ZNF84, TNFSF8, ZNF485, IKZF2, LOC100287329, PRKDC, SSC5D, SPTB, UST, C5orf34, PHF13, FLOT1,
AGTPBP1, TCF7L1, TMEM45B, SACK1H, TMEM178A, GCNT1, CDHR5, NF1, ZNF891, PAFAH1B1, PIGR, COL6A5, FSTL1, MPZL1, ATP6V1A, IK, MRTFA, MED27, HOOK3, PPP1R13B, LINC02873, MBL2, KIF26A, TUBD1, STC1,
MCUB, SPMIP2, PGBD5, GABRR2, STAT3, FAM178B, CR2, ZMYM5, DPYS, SSUH2, MSH2, GRB14, SYK, PPP2R2A, ZNF709, SAP30L, PCP4, MARVELD2, SAFB2, MPDZ, TGM6, RHPN2, FAM241B, DHX32, SLC15A1,
CTBP2, SINHCAF, CDH20, PKN2, SACS, DCAF4, STK33, PDE7B, IGF2, CLCN1, ZFYVE9, LOC644838, PPP6R3, ACSBG1, EDN3, NEO1, ZNF525, LOC100507195, FXYD5, CLEC4M, NIPAL3, ZHX1, FFAR4, GALNS, SRPK1,
LINC00470, ST6GAL2, NCBP3, RASSF8, TIMELESS, HS3ST1, GPHB5, PKNOX1, ART1, LINC00507, PAX4, CGAS, IFI27L1, NAT10, MCM10, BPIFB4, VPS50, QRFPR, ABCA5, SCNN1G, ZNF326, BAIAP2, TFDP2, LOC729950, FYCO1,
CCDC68, ALOX12B, UBE3C, MOB3A, PLEKHS1, RBFOX2, LOC100131347, CPE, AGXT, PTX3, GRIP2, JAKMIP2, EPDR1, TNFAIP6, USH1C, PEX7, SCFD1, AP1M2, MAPKAPK2, ALDH1A1, LOC100507175, RYBP, FAM81B, EXOC5, NEDD9,
ZNRF3, CTHRC1, GALNT6, CTNNAL1, STK24, KRT13, THAP2, ADAMTS9, KIFBP, SKI, ZNF462, DDX42, PTPRB, ATF6B, U2AF1, DDX60L, CYBA, SFMBT1, DTD1, GLRX3, TSG101, WDR19, CAPSL, RAD23B, TNFRSF10D,
MAP3K8, E2F1, KRT1, MED24, TBC1D20, ZFR2, AGPAT5, LOC253573, RAB4A, PCSK1, CDK15, PSORS1C3, ADAMTS15, UGCG, TRIM67, BNC1, SH3BGR, ADAM33, LOC100505474, TATDN1, ESD, RBM18, STX17, ANKRD40CL, SLC15A4,
SLC6A2, ANLN, MIPOL1, AADACL4, TBC1D2, KDM3A, FAM149A, SPAG9, STRADA, CYP3A4, ARHGAP6, IDO1, KRT82, LIPF, LCOR, ELP1, KCTD18, PSMC5, HCG23, PCGEM1, SOHLH2, RFTN2, PHRF1, CD48, MAST2,
LMO2, AVL9, LY6E, VSTM1, TRIM22, MRPS18A, NFXL1, MAPK4, TRPM5, CORO7, REEP1, VPS13D, NPY, MAB21L4, CRTAP, HEG1, SUN5, AP1S3, CLDN24, TCTN3, AKNA, GNA14, CAVIN3, CTSC, SULT2A1,
TNFRSF10B, SLC35F4, GLRA3, BBC3, ABCA9, MEIS2, CHCHD5, TEX36, SLC39A10, CYP3A43, PPM1L, CBFA2T2, ESRRB, MRE11, FBXO5, TMEM8B, DCAF5, VAMP4, CDYL, TCF19, NME1, MORN1, ZNF580, LILRB4, CWC27,
LAMP1, UVRAG, PIK3R6, LOC100506023, FGFR1, ADORA1, KLHDC10, CHKB, CPVL, TUBA8, CABS1, WSCD2, NIPBL, PDILT, POU4F3, PRRX2, WDR90, SYT14, TECTA, TLN2, CGNL1, AADAT, TMEM52B, MTA3, GYPA,
ZAN, PTPN5, NUDCD1, LOC100129636, SFSWAP, CASP9, FGF17, RFTN1, LOC100507205, BPIFB3, PPP1R17, HCG26, CMC1, XRN2, EVA1C, HAND2-AS1, TRIM40, PDIA3, DPP4, STAT5B, SDHB, URM1, BTK, BID, KLHL8,
OR6X1, TP53BP1, TMTC2, HLA-DQA2, SCARF2, SLC12A5, TRIM8, TMEM175, NLRP5, MACC1, EHF, ABRACL, LOC645949, DHRS12, KIAA0408, OSBPL8, CEP55, HDC, RSRP1, PIK3C2B, AKR1C8, FAM76B, DCST1, GPHN, C11orf21,
RNH1, PGBD1, NQO1, GOLM2, SP110, USP31, NOL4, SYN2, ZEB2, PTDSS2, SDHA, TMEM87A, SCG2, ZNF23, STK31, HIBADH, PSMB9, CHRNA5, CC2D1A, KIF18A, NDUFAF6, ATP8B3, TXNL4A, MX1, ZNF311,
ADSS2, TM6SF1, UQCC1, HAGH, TCEA3, KRT83, SLC16A6, CHORDC1, TRPC4, GCLC, GULP1, NRG4, ANKRD42, NUMA1, SEMA3A, GZMK, LOC100131691, INS-IGF2, SLC8A3, SACK1F, CDAN1, NOVA1, EMP2, MYO1B, CD74,
SMPD1, LOC100507560, NTF3, LOC441035, PIGL, B3GAT1-DT, KCNU1, CATSPER2, WDR76, TGM7, MYLK, TET3, PPARGC1A, PLAUR, POMT2, CPLANE1, LYAR, RAD54L, PPP2R5C, LINC03033, MBNL2, SAPCD1, LOC646736, CEP57, IDUA,
LINC00309, ANO1, FAM53B, P2RY6, PIK3CD, CHST3, NOC3L, NRM, SPEN-AS1, TLR3, COMMD1, METTL24, GALNT5, STXBP5, NFAM1, CCDC69, MPZ, LCMT2, ANG, ACBD3, SLC6A20, JAG2, GJA5, SLC45A2, FLJ33534,
FAM124B, ITGA6, RRM1, MAN2A2, PSMB8, SOAT1, NCOA7, TARS1, CISD1, VASH2, ENAM, CENPO, APP, UCP1, PPP1R37, SIM1, OLFML1, PON2, ZDHHC23, CACNA1S, CTTNBP2NL, ECSIT, DTL, UTS2B, TTLL8,
CCDC73, E2F7, ROBO4, CCDC102A, BAZ1A, CCDC88B, SHLD2, RXYLT1, ZSCAN29, POLR1H, TTLL1, ASGR2, TIMM22, RTP4, CFAP95, FAM47E, RSPH1, KPNA7, ZMYND11, RASL10B, NDRG1, RGSL1, LNX2, CNOT12, LAPTM4B,
TMCC3, ADAMTS5, ZCCHC4, UBD, ZNF611, RAPGEF3, ARHGAP31, TTLL6, TMEM105, SEC11C, AKAP5, DDX31, DLGAP5, KIAA0930, C13orf42, BDH1, EXOC2, CAMK2A, CNTN2, INTS7, RASA3, HPSE2, SOST, OTX2-AS1, NACA,
EBF3, CACNG3, HEXB, C5, PRPF3, FBXO7, SPECC1L, LMOD1, TNKS, YTHDC1, TESMIN, C14orf132, RHOJ, TRIM23, DHX37, PPWD1, DTX1, SFT2D1, NCKIPSD, SLC14A1, PAX6, ARHGAP12, FXN, INSC, ZFYVE1,
PARM1, M6PR, ADORA2B, RGS9, DRC9, DHX33, USP44, ZNRF1, REXO2, ETAA1, EPHB2, C9, KRT85, STK3, FAM184B, VRK1, CD163, CHMP4C, DSC1, WT1, PAFAH2, SLC13A3, NLRP12, LOC100506851, TOP3B,
KCNK9, NRAP, FOXA1, HMGCLL1, SH2D5, LINC02393, TRABD2A, COL6A3, SLC17A8, LUZP1, PAPLN, PGM2L1, KCNQ2, RING1, XPR1, ZBTB1, DEMA1, RIPOR2, ATP2A3, CC2D2A, ZNF665, LTF, SPATA13, TH, GATA6,
JHY, CFB, CCDC170, TBX18, CYP4F3, SBNO2, PRKCG, PEX13, FREM2, SHF, CLU, BMP4, TNFRSF1A, PAK4, ADGRL4, SLC8A1, SOS1, KRT80, DNAJC15, NHERF1, TRPC3, ERP27, SCNN1A, MAT1A, COPS5,
NR1I2, TEAD4, APC, PTPRS, LINC00548, CASS4, MYL12A, POU2AF1, NEK6, FER, LRRC2, SLC6A19, DSG4, NAT1, KCNC2, REXO6P, PLEKHA3, IL40, PARD6G, ADAMTS8, XKR5, OR1I1, RNF123, HNF1B, KDR,
HMCN2, SEC22B, GPR156, PADI1, CALN1, TRIM32, USP10, NTRK3, VSTM4, ATP2C2, LOC340357, CDH17, DMRT3, LLGL2, TBC1D9, TTC28-AS1, TRPM8, RORB, ADAMTS17, BUB1B, ENPP4, ACTR1B, PLOD1, STRN3, SERPINA2,
VPS4B, SEL1L2, SLC18A2, BZW2, PDLIM5, HCFC2, FKBP5, ABAT, SCLT1, ATP6V1B1, CTTN, MAP2K2, RCAN1, GJB2, ANPEP, MC2R, TTC19, URGCP, CCDC148, E2F3, SQOR, IP6K2, PDS5A, PAN3, GUSBP11,
TARS3, RNF26, SH3RF2, ATXN7L1, GLP1R, ACOT12, TMEM213, MMS19, SKAP1, EDEM1, HGD, SRP19, PCDH7, DNAH14, EVI5L, CENPK, SERPINE3, RHOT2, PDIA2, MS4A1, SLC25A21, KRT4, LRRC8D, XIRP2, LHCGR,
MYOCD, MYB, EIF6, NR2C1, FMO2, KIF2B, DPPA4, KCNV1, TRIM10, MAP3K14, TNFAIP8, CFAP46, NREP, DKK3, SOX2-OT, WLS, RPAP3, LRBA, KMO, ZHX3, ZNF45, BCL2L15, ZNF784, NELL2, NR4A3,
GTF2A1L, SPEN, C16orf78, NDUFS7, LHFPL2, LOC728755, UTP15, GAL, SULT1B1, ADAMTS18, SLC2A10, ADRB3, CMTR1, HSP90AA6P, FRA10AC1, CELF3, CRNKL1, ATP6V0D1, GUCY1B1, SYNPO2, TRIM39, CPT2, ZNF182, GHSR, MIR3936HG,
SIRT3, PDCD10, IQUB, COL6A6, SLC2A8, PXDN, C12orf56, IPMK, UBE3D, LAMA4, POC5, OR52H1, PDZRN4, TPGS1, TIE1, ERICH3, NRIP1, CYP46A1, TRIM24, HPCAL4, INAVA, ASTN1, MAPT, DHCR24, DHCR7,
DMRT1, GM2A, LRRC27, GPX5, ADK, ELOVL7, OVCH1, ZC2HC1B, TAB2, MDS2, LOC100652894, NDUFB10, UNC5D, MSI1, PCDHB7, NCF4, AGBL4, ELSPBP1, CHRNA6, ZNF189, CRADD, KNTC1, ANXA13, LINC00290, RCAN3AS,
ANXA3, ITPKB, FER1L6-AS1, NEDD4, CAB39, CIITA, PRELID2, IMP4, CRAMP1, ZNF775, C1QTNF2, UBA3, NIPAL4, LEMD1, SLC2A11, USP22, PGRMC2, METAP1, BFSP2, BCAR3, ACSM1, SLC25A48, CRACR2A, SNAPC3, LOC339862,
FILIP1, TPR, GNAQ, PUS7, ENPP5, TMEM238, CPXM2, HSD17B14, GPRC5D, ZCWPW2, RNF11, FGF7, SLC4A2, NDUFC2-KCTD14, ZDHHC7, PPP1R9B, LGALS3BP, PPP1R12A, PRR5, HPCA, PIK3R1, TFRC, MFAP2, PANK3, C20orf96,
ZNF83, SEC16B, ADGRE1, OR56A4, CARNMT1, OPA3, ARHGAP8, SLC16A12, PYGL, NCS1, LOC100505921, ZNF716, ATP8A1, SERPINF1, GDI2, STAMBPL1, GALNT12, MED16, LOC388813, RGL4, PRDM7, OPN1SW, TOX, RGS8, CLK3,
ELF5, ZNF331, EPN2, MYOM2, MLYCD, LOC100506016, ARID3B, MNAT1, AFG1L, SNAP25, FETUB, FLJ45872, EDNRB, CRX, HRH2, CASKIN2, RSPO2, STX2, ZCCHC14, CAMK2G, PPP4C, CES4A, ATP6V1G1, PADI4, TAF5L,
MTMR9LP, LPAR1, HHLA2, TERF1, GABRA4, PRPSAP1, ATP6V0D2, SERAC1, LOC646762, ARAP2, LOC729911, RSPO4, DROSHA, CDK14, MTURN, GARIN1B, MPP4, GLDN, VAX2, ZNF569, ELP4, ACAT1, ZNF529, OTOP1, EDC3,
UBL7, OR5AK2, LMNB1, PRKCB, GPR65, GLTP, ZFAND3, EGFL7, EIF3H, ADPRHL1, ATP6V1H, NFKB1, DNAJC24, SLCO2A1, ENOSF1, DNAJA4, PTHLH, CNTNAP1, CDCP1, PPP4R3A, RIT2, TNFSF12, TCERG1, P2RX4, FBXO47,
STON1, UGT2A3, KLK5, ZBTB46, LIFR, DKKL1, FXYD6, LRRK1, WNK1, F2RL1, SPATS2L, MAP2K5, SIRAL1, TTLL12, NAE1, SLC7A1, SLC43A1, SULT6B1, APOBEC3H, ZDHHC13, RHBDL1, CDCP2, IL2RB, RAB22A, CSNK1E,
CD101, RBBP5, CHRNB1, SIPA1L3, CABIN1, AUH, C4BPA, BMP8A, TSPAN11, IFT74, SIPA1L2, SCCPDH, CDHR2, PFKFB3, BPIFC, FAM117A, FCAR, IKBKB, RASGEF1C, GALK2, KRT74, COL6A4P2, MAGOH, DEPTOR, NPVF,
SLC12A2, PRKCZ, NUCB2, CD247, LGR4, VNN1, SLC25A20, TRIM29, LOC441167, MAN1C1, CENPF, DSEL, LSM11, OSM, ACSL1, MXRA7, ANKRD26, WDSUB1, PPIL2, ZNF460, RAB12, ATL2, IMPG1, TBPL1, HEBP1,
AOAH, TGM4, GAP43, MCM5, MSR1, STON1-GTF2A1L, MAP3K13, KCNS3, ENPP1, TNFAIP1, EVA1A, TRIM62, ADPRM, CENPH, SRFBP1, TSHR, FGD4, PLPPR5, FLT4, HTR1E, RIMS3, AP3D1, FOXO1, ONECUT3, HLA-C,
STK32A, RALGDS, RAPGEF4, TAFA1, DCP1B, DCBLD1, IKBIP, AK8, CLYBL, TNF, CAND2, OR5AU1, CLCN2, LMTK1, JADE2, SDF2L1, MAP3K21, KRT77, CFAP126, B9D2, GLRA1, LINC00536, TGFB1, FMOD, DDIT4L,
LINC00545, PHYKPL, MYO15A, DCDC2C, UNC79, ECE1, ETS1, WWP2, MTRF1, TENT2, CACNG5, KLF11, TRPV6, PDIA4, NKD1, SLC17A1, PTPN3, GHR, CDRT4, LOC100505776, ITIH5, CFAP65, ZW10, NKAIN1, PRR29,
GFPT2, SRP72, MMP24, TNFRSF9, CLCA2, ANKS6, CRYZ, DEFB125, C9orf40, ATP10B, SLCO1C1, GNAI1, PROX1, SNX31, ARHGAP39, MUC16, AOC3, SLC27A2, DRICH1, MAP2K6, GLCE, ASB15, ERCC1, CRTAM, MORN5,
SEMA5B, DCUN1D3, SPAM1, C4orf51, ESF1, METAP2, TECPR2, MYO1F, HERC2P10, TMEM63C, CSF1R, TUB, GABRR3, EPHB6, WDR43, ZBTB2, CDH10, PDGFRB, PPP4R1L, ELOVL6, LRP5L, FOXN4, INSIG2

Gene list: cardiovascular system disease
A disease of anatomical entity which occurs in the blood, heart, blood vessels or the lymphatic system that passes nutrients (such as amino acids and electrolytes), gases, hormones, blood cells or lymph to and from cells in the body to help fight diseases and help stabilize body temperature and pH to maintain homeostasis. (Human Disease Ontology, DOID_1287)
Link: http://jjwanglab.org/gwasdb/gwasdb2/gwasdb2/go_trait/DOID:1287
